Organism: Homo sapiens
Source: Harmonizome dataset DISEASES Text-mining Gene-Disease Association Evidence Scores 2025
Set type: disease
Association: gene-disease associations from automated text-mining of biomedical literature
Measurement: association by text-mining

Genes (114):
- SDHD (succinate dehydrogenase complex subunit D)
- SDHB (succinate dehydrogenase complex iron sulfur subunit B)
- SDHA (succinate dehydrogenase complex flavoprotein subunit A)
- SDHC (succinate dehydrogenase complex subunit C)
- PDGFRA (platelet derived growth factor receptor alpha)
- KIT (KIT proto-oncogene, receptor tyrosine kinase)
- ANO1 (anoctamin 1)
- NF1 (neurofibromin 1)
- IDH1 (isocitrate dehydrogenase (NADP(+)) 1)
- SDHAF2 (succinate dehydrogenase complex assembly factor 2)
- IDH2 (isocitrate dehydrogenase (NADP(+)) 2)
- EXT1 (exostosin glycosyltransferase 1)
- EXT2 (exostosin glycosyltransferase 2)
- TMEM127 (transmembrane protein 127)
- CD34 (CD34 molecule)
- FH (fumarate hydratase)
- PRKAR1A (protein kinase cAMP-dependent type I regulatory subunit alpha)
- PTH1R (parathyroid hormone 1 receptor)
- BRAF (B-Raf proto-oncogene, serine/threonine kinase)
- PDE11A (phosphodiesterase 11A)
- IHH (Indian hedgehog signaling molecule)
- HMGA2 (high mobility group AT-hook 2)
- RET (ret proto-oncogene)
- MAX (MYC associated transcriptional regulator X)
- EWSR1 (EWS RNA binding protein 1)
- TP53 (tumor protein p53)
- IGF1R (insulin like growth factor 1 receptor)
- SSX1 (SSX family member 1)
- SDHAF1 (succinate dehydrogenase complex assembly factor 1)
- PRKX (protein kinase cAMP-dependent X-linked catalytic subunit)
- EXTL1 (exostosin like glycosyltransferase 1)
- MEN1 (menin 1)
- PTHLH (parathyroid hormone like hormone)
- FGFR3 (fibroblast growth factor receptor 3)
- EPAS1 (endothelial PAS domain protein 1)
- EXTL2 (exostosin like glycosyltransferase 2)
- ERC2 (ELKS/RAB6-interacting/CAST family member 2)
- CD99 (CD99 molecule (Xg blood group))
- CTNNB1 (catenin beta 1)
- PDGFRB (platelet derived growth factor receptor beta)
- CD99L2 (CD99 molecule like 2)
- HIF1A (hypoxia inducible factor 1 subunit alpha)
- NTRK3 (neurotrophic receptor tyrosine kinase 3)
- COL2A1 (collagen type II alpha 1 chain)
- SOX9 (SRY-box transcription factor 9)
- H3-3A (H3.3 histone A)
- SYP (synaptophysin)
- RUNX2 (RUNX family transcription factor 2)
- COL10A1 (collagen type X alpha 1 chain)
- FGFR1 (fibroblast growth factor receptor 1)
- PDE8B (phosphodiesterase 8B)
- GNAS (GNAS complex locus)
- ENO2 (enolase 2)
- PRKACA (protein kinase cAMP-activated catalytic subunit alpha)
- KITLG (KIT ligand)
- MTOR (mechanistic target of rapamycin kinase)
- EGLN2 (egl-9 family hypoxia inducible factor 2)
- NCOA2 (nuclear receptor coactivator 2)
- MDM2 (MDM2 proto-oncogene)
- PRKACB (protein kinase cAMP-activated catalytic subunit beta)
- HEY1 (hes related family bHLH transcription factor with YRPW motif 1)
- PIK3CA (phosphatidylinositol-4,5-bisphosphate 3-kinase catalytic subunit alpha)
- NTRK1 (neurotrophic receptor tyrosine kinase 1)
- ACAN (aggrecan)
- AKT1 (AKT serine/threonine kinase 1)
- CAMTA1 (calmodulin binding transcription activator 1)
- EGLN1 (egl-9 family hypoxia inducible factor 1)
- PRKACG (protein kinase cAMP-activated catalytic subunit gamma)
- USP6 (ubiquitin specific peptidase 6)
- MYC (MYC proto-oncogene, bHLH transcription factor)
- ETV6 (ETS variant transcription factor 6)
- H3-3B (H3.3 histone B)
- SMARCB1 (SWI/SNF related BAF chromatin remodeling complex subunit B1)
- TBXT (T-box transcription factor T)
- CHGA (chromogranin A)
- FLT3 (fms related receptor tyrosine kinase 3)
- EXTL3 (exostosin like glycosyltransferase 3)
- TLL2 (tolloid like 2)
- NRAS (NRAS proto-oncogene, GTPase)
- SSX2 (SSX family member 2)
- ATRX (ATRX chromatin remodeler)
- FGF4 (fibroblast growth factor 4)
- CALD1 (caldesmon 1)
- GFAP (glial fibrillary acidic protein)
- PIK3CG (phosphatidylinositol-4,5-bisphosphate 3-kinase catalytic subunit gamma)
- CALCR (calcitonin receptor)
- BCL2 (BCL2 apoptosis regulator)
- FGF3 (fibroblast growth factor 3)
- PIK3CD (phosphatidylinositol-4,5-bisphosphate 3-kinase catalytic subunit delta)
- MDH2 (malate dehydrogenase 2)
- LPP (LIM domain containing preferred translocation partner in lipoma)
- NR4A3 (nuclear receptor subfamily 4 group A member 3)
- PIK3CB (phosphatidylinositol-4,5-bisphosphate 3-kinase catalytic subunit beta)
- CDKN2A (cyclin dependent kinase inhibitor 2A)
- BMP2 (bone morphogenetic protein 2)
- PTCH1 (patched 1)
- NCAM1 (neural cell adhesion molecule 1)
- B3GAT3 (beta-1,3-glucuronyltransferase 3)
- SS18 (SS18 subunit of BAF chromatin remodeling complex)
- FGFR2 (fibroblast growth factor receptor 2)
- FGF18 (fibroblast growth factor 18)
- HOOK3 (hook microtubule tethering protein 3)
- CCK (cholecystokinin)
- PECAM1 (platelet and endothelial cell adhesion molecule 1)
- GLI1 (GLI family zinc finger 1)
- HRAS (HRas proto-oncogene, GTPase)
- IDH3G (isocitrate dehydrogenase (NAD(+)) 3 non-catalytic subunit gamma)
- KDM4D (lysine demethylase 4D)
- PTEN (phosphatase and tensin homolog)
- SSX4B (SSX family member 4B)
- PRKAR1B (protein kinase cAMP-dependent type I regulatory subunit beta)
- SUFU (SUFU negative regulator of hedgehog signaling)
- SSX4 (SSX family member 4)
- TADA2A (transcriptional adaptor 2A)

Set: Chondroma
A cell type benign neoplasm that is a cartilaginous tumor encapsulated with a lobular growing pattern. (Human Disease Ontology, DOID_2602)
